# cherry red spot of the macula

Organism: Homo sapiens
Source: Harmonizome dataset HPO Gene-Disease Associations
Set type: phenotype
Association: gene-phenotype associations by mapping disease genes to disease phenotypes
Measurement: association by data aggregation

Pallor of the perifoveal macula of the retina with appearance of a small circular reddish choroid shape as seen through the fovea centralis due to relative transparancy of the macula. (Human Phenotype Ontology, HP_0010729)

Genes (7):
- HEXA (hexosaminidase subunit alpha)
- CTSA (cathepsin A)
- GLB1 (galactosidase beta 1)
- SMPD1 (sphingomyelin phosphodiesterase 1)
- HEXB (hexosaminidase subunit beta)
- ASAH1 (N-acylsphingosine amidohydrolase 1)
- NEU1 (neuraminidase 1)

Link: http://compbio.charite.de/hpoweb/showterm?id=HP:0010729
